doxorubicin metabolic process (GO:0044598)
Mus musculus, miEAA, GO Annotations indirect mature

microRNAs (4):
mmu-miR-448-5p, mmu-miR-694, mmu-miR-3968, mmu-miR-188-5p
